EB-3
Homo sapiens, Harmonizome dataset GDSC Cell Line Gene Expression Profiles

disease: Burkitts lymphoma (Cell Line Ontology, CLO_0002874)

Set type: cell line
Association: gene-cell line associations by differential expression of gene across cell lines
Measurement: gene expression by microarray

High expression (238):
PRDM2, USP53, AICDA, ACOX3, IQCB1, R3HDM1, SLC43A1, MEF2B, BCL7A, LMX1B, PPP3CC, BACH2, GGA2, ESR2, AP5Z1, P2RY14, TMEM131L, TRANK1, SMAD1, CASP2, CYP2A13, PMS2P1, CDK13, DCK, DNMT1,
DBF4, CNR1, BANK1, ZCCHC10, SEMA4A, BLK, PLCL2, RIPOR1, IL16, PYHIN1, MBD4, IL10RB, BRCA2, RPS6KA1, TTN, STAP1, UBE2J1, SYT17, DAPP1, ETS1, KMT2D, PCSK7, CXCR5, HRK, XRCC2,
TIMM44, PLA2G15, ARPP21, ORC6, BFSP2, CENPM, RPS9, TCL6, APBB1IP, ORAI2, UQCRB, UIMC1, GPR68, RNGTT, SLC2A5, KLHL2, FLJ21369, ADAM29, IMP4, KIF20B, PTPN18, SHCBP1, TFEB, PMAIP1, NAP1L1,
CCNG2, CD79B, RAG2, ARL15, POU2F2, MTMR1, RELB, NCAPD3, PTDSS1, BARD1, H4C3, ELL3, RPS8, MCUB, RPL15, NAALADL1, SAA3P, BAZ2A, ZNF267, RFX3, FGF6, MTUS2, WDR76, PPFIBP2, MLLT3,
FKSG49, RASGRP2, ZNF107, P2RX5, RCC1, CDKL5, RPS25, MFNG, ARHGAP45, GH1, POU2AF1, CBLL1, RUNX1T1, OR1F2P, RPA1, CHMP7, CD37, ABI1, BAZ1B, WDR62, RFTN1, MAP2K7, EEF2, EZH2, NEIL1,
KCNMB4, PEX5, H1-5, GINS3, TCL1B, KMT2A, PVRIG, WIPF1, SYNE1, APAF1, LYN, ATPAF2, RBM38, ZCCHC8, ZNF669, CEP135, STX17, REL, MCM5, SEPHS1, RAG1, TOP3B, MID1IP1, SND1-IT1, IGL,
FCMR, RPL28, GDPD5, TANK, BRCA1, LTB, CACNA1E, NCOA3, XPNPEP1, TRAIP, EIF2AK3, CYFIP2, QRSL1, CHAC1, IGHM, VPREB1, ZNF273, KIAA0894, ENTPD4, CYP2R1, MAG, IRAK4, LILRB1, CDK5RAP2, CD180,
HBBP1, MUSK, POLR2J2, STAG3, ARID4A, HELLS, IRF8, ARHGAP25, SIGLEC7, POLQ, PLCG2, TREML2, SH2D3C, MAN1A1, EHD1, PRKRIP1, TCL1A, IL10RA, FAM117A, KLK3, RPL35, DMP1, NPFF, AMBN, POLA2,
BICRA, KCNE5, CCDC88C, CBLB, CAPZA1, DDX6, FAM106A, PARP1, AKAP8L, ALOX5, RBM5, INPP5D, IRAG2, SMARCB1, ZP4, OGT, H1-3, DHTKD1, SHOC2, ATP5MG, SEC24A, SAFB, ZNF675, RAB9BP1, H4C4,
TMEM156, SYK, FRMPD1, ORC1, FKBP15, IKZF1, MCM7, STS, ESPL1, ZMYM5, FOLR2, SPINK2, COX15

Low expression (201):
LPGAT1, CACNB3, RAB27A, RNF139, TMEM43, AVPI1, SCARB2, PVR, ACVR1, SLC20A2, CEP70, EXD2, NUAK1, ZNF629, EXT2, HIPK2, PARP3, DLG5, PCCA, P2RX4, FOXJ2, PIMREG, ACTN1, MRPL13, BCAS3,
HACD1, PRR4, SEPTIN8, POMGNT1, MICALL2, KIF1C, COL5A2, OLR1, CSNK1G1, FAM50A, TIMM17A, SYNJ2BP, ZMYND11, B9D1, MXRA7, GOLM1, ATN1, IMPACT, CREBL2, DEXI, DIRAS3, PLPP3, MAGI1, LEPROT, ATP9A,
SOCS2, SLC1A1, FBN2, RTN4, LUZP1, KIF1B, RNF11, LAPTM4A, DERL1, SAA4, DNAI4, FERMT2, TPST1, CRYL1, GPC1, KAZALD1, CD151, TBC1D12, RIPK1, KLF3, PLOD2, SSPN, STEAP1, NAV2, BSG,
KLF11, GAB2, RNF130, PLXDC1, CTNNA1, MLF1, EXOSC4, ZNF480, HRH1, NR4A2, PCYT1A, RNPEP, GPR161, EML1, MIPEP, SERPINH1, PGRMC1, GALNT11, BMPR2, BMAL1, SELENOW, SPATA20, BCAP31, AHNAK, LIMA1,
CD63, DISC1, HOXC6, MFGE8, ARHGEF17, BPNT2, PLEKHA2, NR2F6, TNIK, PROS1, CSTF2, NPTXR, TTLL1, TAF2, H2AC15, LRRTM2, CCDC14, YWHAZ, FOSL2, LIFR, CTSD, SRC, WSB2, TMEM106B, ADAM10,
TOR1B, IDUA, HOMER1, LRP4, PMEL, CTSO, MATCAP2, GLRA3, OSBPL1A, ERMP1, CHN1, TOMM22, HSBP1, SLC24A1, TM9SF1, RAMP1, ALDH3A2, PTPRG, ZNF112, RXRA, HACD3, ADGRG6, CTSB, RIC8B, SOWAHC,
DZIP1, NOL3, PPP2CB, ARMCX5, EFNA1, MAPK8IP1, PPT1, ADARB1, MSRA, KDELR3, BTD, BACE1, RUSC2, ISL1, NDFIP1, SEMA7A, NARS2, TMEM144, FLRT3, GNAQ, CRY1, GPR157, OCRL, SCG2, ZNF32,
GAS2L1, SHB, ATP6AP2, SERPINE2, MAPK8IP2, BAG4, ARSB, CYFIP1, GRIA3, SLC2A4RG, LDHAL6B, TMEM147, MCF2L, PHF7, MAGI2, EDN3, NMT2, TFG, MT2A, GPHN, RNF24, SPRY2, APCS, GNPDA1, CNNM2,
NECTIN3
